# diethyl sulfate

Organism: Homo sapiens
Source: Harmonizome dataset CTD Gene-Chemical Interactions
Set type: chemical
Association: gene-chemical associations by manual literature curation
Measurement: association by literature curation

An alkyl sulfate that has formula C4H10O4S. (Chemical Entities of Biological Interest Ontology, CHEBI_34699)

Genes (10):
- BAX (BCL2 associated X, apoptosis regulator)
- TP53 (tumor protein p53)
- CASP3 (caspase 3)
- CCNA2 (cyclin A2)
- CHEK1 (checkpoint kinase 1)
- CHEK2 (checkpoint kinase 2)
- BCL2 (BCL2 apoptosis regulator)
- CDK4 (cyclin dependent kinase 4)
- CDK2 (cyclin dependent kinase 2)
- CCNB1 (cyclin B1)

Link: http://ctdbase.org/detail.go?type=chem&acc=C011612
